Relations of Homo sapiens RMND1 in MSigDB transcription factor motif sets, through Pathway Commons

RMND1 has its expression controlled by ARNT; MAX; MYC.